Organism: Danio rerio
Source: FishEnrichr library GO Biological Process GeneRIF Predicted zscore
Set type: genes predicted for the term from their co-expression with genes already linked to it

Genes (71):
adrb1 appa appb arhgap1 arl6ip1 atp6v0cb atp6v1b2b avp bbs7 bmp16 cacna1aa cacna1ab cacng2a camk1db camk2g1 ccdc136b chd5 chn1 clstn1 cntn1b cplx2a diras1a dkk3a dmxl2 ebf3a
elavl4 en2a fabp7a fez1 foxo4 fus gabrb2a gja1b glra1 gphna hsf4 kif1b ldb2a lurap1 map1b mapk8ip3 maptb mef2d mlc1 mtbl ndrg4 npy nqo1 opn4.1 pgk1
ppp3ca pth2 ptmaa pvalb7 robo2 s100b scn8aa shox slc17a7a slc1a2b slc4a4a slc6a5 snap25a sptan1 synj1 tal1 thrb vamp2 zbtb4 znf143b znf148

Gene list: cellular response to hypoxia (GO:0071456)
